Organism: Pseudomonas aeruginosa PAO1
Source: iModulonDB, dataset precise364
Method: independent component analysis of an RNA expression compendium
Expression variance explained: 0.31%

Member genes:
- PA2327: ABC transporter permease [Inorganic ion transport and metabolism]
- PA2328: hypothetical protein [Inorganic ion transport and metabolism]
- PA2329: ABC transporter ATP-binding protein [Inorganic ion transport and metabolism]
- PA2330: hypothetical protein [Lipid transport and metabolism]
- PA2331: hypothetical protein [Post-translational modification, protein turnover,and chaperones]

iModulon: AHL iModulon
Regulator: AHL
Function: AHL synthesis
Category: Quorum Sensing
Overlap with the known regulon: precision 80%, recall 100%
